# Bcl-2 family protein complex

Organism: Bos taurus
Source: Gene Ontology annotations
Aspect: cellular component
Evidence codes: IEA electronic annotation; ISS sequence or structural similarity

A protein complex that consists of members of the Bcl-2 family of anti- and proapoptotic regulators. Bcl-2 proteins respond to cues from various forms of intracellular stress, such as DNA damage or cytokine deprivation, and interact with opposing family members to determine whether or not the caspase proteolytic cascade should be unleashed.

Genes annotated directly (4):
- BAK1 (BCL2 antagonist/killer 1): part of, IEA
- BAX (BCL2 associated X, apoptosis regulator): part of, ISS
- BCL2L11 (BCL2 like 11): part of, IEA
- PMAIP1 (phorbol-12-myristate-13-acetate-induced protein 1): part of, IEA

Identifier: GO:0097136
Parent terms: is a protein-containing complex
Child terms with annotated genes: BAX complex (1); BAK complex (1)
